DNA catabolic process (GO:0006308)
Caenorhabditis elegans, WormEnrichr library GO Biological Process AutoRIF

Set type: genes linked to the term through PubMed papers that mention both

Genes (56):
- nfyb-1 (Nuclear transcription factor Y subunit nfyb-1)
- ugt-22 (UDP-glucuronosyltransferase)
- wapl-1 (WAPL domain-containing protein;Wings apart-like protein homolog 1)
- ash-2 (B30.2/SPRY domain-containing protein;Set1/Ash2 histone methyltransferase complex subunit ash-2)
- sup-26 (RRM domain-containing protein)
- elt-1 (GATA-type domain-containing protein;Transcription factor elt-1)
- col-49 (Cuticle collagen 49)
- pcn-1 (Proliferating cell nuclear antigen)
- brd-1 (BRCA1-associated RING domain protein 1)
- W09C3.4 (putative DNA-directed RNA polymerase III subunit RPC6)
- cep-1 (Transcription factor cep-1)
- htp-3 (HORMA domain-containing protein)
- vep-1 (Myb-like domain-containing protein)
- glod-4 (Glyoxalase 1)
- clec-160 (C-type lectin domain-containing protein 160)
- smc-3 (Structural maintenance of chromosomes protein 3)
- nhr-25 (Nuclear hormone receptor family member nhr-25)
- bli-1 (Cuticle collagen bli-1)
- sgo-1 (Shugoshin)
- ced-3 (Cell death protein 3 subunit p17)
- rml-5 (NAD(P)-bd_dom domain-containing protein;NAD(P)-binding domain-containing protein)
- lig-4 (DNA ligase IV)
- syp-3 (Synaptonemal complex protein 3)
- Y47G6A.18 (Golgi phosphoprotein 3 homolog sauron)
- alkb-8 (Fe2OG dioxygenase domain-containing protein)
- brc-1 (Breast cancer type 1 susceptibility protein homolog;RING-type E3 ubiquitin transferase BRCA1)
- cosa-1 (Cyclin N-terminal domain-containing protein)
- cye-1 (G1/S-specific cyclin-E)
- daf-16 (Forkhead box protein O)
- rol-6 (Cuticle collagen rol-6)
- hrde-1 (Argonaute protein hrde-1)
- egl-1 (Programmed cell death activator egl-1)
- act-2 (Actin-2)
- him-6 (RecQ-like DNA helicase blm-1)
- rad-51 (DNA repair protein RAD51 homolog)
- col-138 (Nematode cuticle collagen N-terminal domain-containing protein)
- ced-4 (Cell death protein 4)
- hbl-1 (C2H2-type domain-containing protein;Hunchback-like protein)
- ced-9 (Apoptosis regulator ced-9)
- lin-29 (C2H2-type domain-containing protein;Zinc finger transcription factor lin-29)
- elt-3 (Transcription factor elt-3)
- col-63 (Nematode cuticle collagen N-terminal domain-containing protein)
- mab-10 (NAB transcription cofactor mab-10)
- skn-1 (BZIP domain-containing protein;Protein skinhead-1)
- hsp-16.2 (Heat shock protein hsp-16.2;SHSP domain-containing protein)
- wago-4 (Argonaute protein wago-4)
- hus-1 (Checkpoint protein)
- lin-41 (Protein lin-41)
- xpf-1 (DNA repair endonuclease XPF)
- C53H9.2 (Large subunit GTPase 1 homolog)
- gas-1 (putative NADH dehydrogenase)
- idhg-1 (Isocitrate dehydrogenase)
- mev-1 (Succinate dehydrogenase cytochrome b560 subunit, mitochondrial)
- col-38 (Cuticle collagen 38)
- dpy-28 (Condensin complex subunit 1)
- Y47G6A.19 (Zinc carboxypeptidase A 1)
